# Bardet-Biedl syndrome 9

Organism: Homo sapiens
Source: Rat Genome Database disease ontology annotations
Evidence codes: EXP inferred from experiment; IAGP association of genotype and phenotype

A Bardet-Biedl syndrome that has material basis in homozygosity or compound heterozygosity for mutations in the PTHB1 gene on chromosome 7p14.

Genes annotated directly (2):
- BBS9 (Bardet-Biedl syndrome 9): EXP from CTD; IAGP from ClinVar; IAGP from OMIM; 12 more
- NF1 (neurofibromin 1): IAGP from ClinVar PMID:10712197

Identifier: DOID:0110131
Synonyms: BBS9; BBS9-related ciliopathy; BBS9-related condition
Parent terms: is a Bardet-Biedl syndrome
